Organism: Caenorhabditis elegans
Source: WormBase anatomy annotations (part 1 of 2)
Further genes annotated only to more specific terms: 392

Genes expressed here (127):
- gopc-1 (Golgi-associated PDZ and coiled-coil motif-containing protein): enriched, WBPaper00025141; WBPaper00030839; WBPaper00037950; 1 more
- Y72A10A.1 (F-box domain-containing protein;F-box/FBD/LRR-repeat protein;FBD domain-containing protein): enriched, WBPaper00025141; WBPaper00030839; WBPaper00037950; 1 more
- twk-46 (Two pore potassium channel protein sup-9): enriched, WBPaper00025141; WBPaper00030839; WBPaper00037950; 1 more
- syg-1 (Ig-like domain-containing protein;Synaptogenesis protein syg-1): WBPaper00025141; WBPaper00030839; WBPaper00033047 | enriched, WBPaper00025141; WBPaper00030839; WBPaper00037950; 1 more
- ric-7 (CRAL-TRIO domain-containing protein;DUF1336 domain-containing protein;uncharacterized protein): WBPaper00040694 | enriched, WBPaper00025141; WBPaper00030839
- hpo-30 (Clc-like protein): enriched, WBPaper00025141; WBPaper00030839; WBPaper00037950; 1 more
- dbl-1 (Protein dbl-1): WBPaper00003454 | enriched, WBPaper00037950; WBPaper00065841
- Y53F4B.12 (Amino acid permease/ SLC12A domain-containing protein): enriched, WBPaper00025141; WBPaper00030839; WBPaper00037950; 1 more
- mab-9 (T-box protein 12): WBPaper00025141; WBPaper00030839; WBPaper00031616 | enriched, WBPaper00025141; WBPaper00030839; WBPaper00037950; 1 more
- gst-1 (Glutathione S-transferase P): WBPaper00042451
- unc-41 (Putative stoned B-like protein): enriched, WBPaper00025141; WBPaper00030839; WBPaper00037950; 1 more
- gbb-1 (G-protein coupled receptors family 3 profile domain-containing protein;Gamma-aminobutyric acid type B receptor subunit 1): enriched, WBPaper00025141; WBPaper00030839; WBPaper00037950; 1 more
- unc-5 (Netrin receptor unc-5): WBPaper00003924 | enriched, WBPaper00025141; WBPaper00030839; WBPaper00037950
- fmi-1 (Cadherin EGF LAG seven-pass G-type receptor fmi-1): WBPaper00040906 | enriched, WBPaper00030839; WBPaper00037950
- pak-1 (Serine/threonine-protein kinase pak-1): WBPaper00003060
- ttr-52 (Transthyretin-like protein 52): enriched, WBPaper00025141; WBPaper00030839; WBPaper00037950; 1 more
- C26D10.6 (G protein): enriched, WBPaper00025141; WBPaper00030839; WBPaper00037950; 1 more
- twk-49 (Potassium channel domain-containing protein): enriched, WBPaper00025141; WBPaper00030839; WBPaper00037950; 1 more
- unc-63 (Acetylcholine receptor subunit alpha-type unc-63): WBPaper00024530 | enriched, WBPaper00025141; WBPaper00030839; WBPaper00037950
- madd-4 (Protein madd-4): enriched, WBPaper00025141; WBPaper00030839; WBPaper00037950; 1 more
- unc-40 (Netrin receptor unc-40): WBPaper00002571 | enriched, WBPaper00025141; WBPaper00030839
- C06E7.2 (uncharacterized protein): enriched, WBPaper00025141; WBPaper00030839; WBPaper00037950; 1 more
- twk-7 (TWiK family of potassium channels protein 7): WBPaper00049960 | enriched, WBPaper00037950; WBPaper00065841
- Y54E2A.10 (uncharacterized protein): enriched, WBPaper00025141; WBPaper00030839; WBPaper00037950; 1 more
- ZC155.2 (Histone H2A/H2B/H3 domain-containing protein): enriched, WBPaper00025141; WBPaper00030839; WBPaper00037950; 1 more
- mec-12 (Detyrosinated tubulin alpha-3 chain): WBPaper00030839 | enriched, WBPaper00030839; WBPaper00037950
- K07C11.7 (Calcineurin-like phosphoesterase domain-containing protein;UPF0046 protein K07C11.7): enriched, WBPaper00025141; WBPaper00030839; WBPaper00037950; 1 more
- trp-1 (Transient receptor ion channel domain-containing protein;Transient-receptor-potential-like protein): WBPaper00025141; WBPaper00030839 | enriched, WBPaper00025141; WBPaper00030839; WBPaper00037950; 1 more
- asp-9 (Peptidase A1 domain-containing protein): enriched, WBPaper00025141; WBPaper00030839; WBPaper00037950; 1 more
- F54E4.4 (ShKT domain-containing protein): enriched, WBPaper00025141; WBPaper00030839; WBPaper00037950; 1 more
- unc-6 (Netrin unc-6): enriched, WBPaper00025141; WBPaper00030839; WBPaper00037950; 1 more
- flp-11 (SPLDEEDFAPESPLQ-amide): WBPaper00024197 | enriched, WBPaper00065841
- glb-32 (Globin domain-containing protein): enriched, WBPaper00025141; WBPaper00030839; WBPaper00037950; 1 more
- nssp-11 (UPAR/Ly6 domain-containing protein): enriched, WBPaper00025141; WBPaper00030839; WBPaper00037950; 1 more
- ccdc-149 (Coiled-coil domain-containing protein 149): WBPaper00025141 | enriched, WBPaper00025141; WBPaper00030839; WBPaper00037950
- bar-1 (Beta-catenin/armadillo-related protein 1): enriched, WBPaper00030839; WBPaper00065841
- tsp-7 (Tetraspanin): WBPaper00025141 | enriched, WBPaper00025141; WBPaper00030839; WBPaper00037950; 1 more
- arrd-26 (Arrestin C-terminal-like domain-containing protein): enriched, WBPaper00025141; WBPaper00030839; WBPaper00037950; 1 more
- C17D12.5 (UBC core domain-containing protein): enriched, WBPaper00025141; WBPaper00030839; WBPaper00037950; 1 more
- lin-2 (Protein lin-2): enriched, WBPaper00025141; WBPaper00030839; WBPaper00037950; 1 more
- Y51H7BR.4 (MARVEL domain-containing protein;uncharacterized protein): enriched, WBPaper00025141; WBPaper00030839; WBPaper00037950; 1 more
- acr-15 (Acetylcholine receptor subunit alpha-type acr-15): WBPaper00030839
- wrk-1 (Ig-like domain-containing protein): WBPaper00033047 | uncertain
- riok-1 (Serine/threonine-protein kinase RIO1): WBPaper00045385
- tag-180 (VWFA domain-containing protein): enriched, WBPaper00025141; WBPaper00030839; WBPaper00037950; 1 more
- M03E7.1 (Major sperm protein): enriched, WBPaper00025141; WBPaper00030839; WBPaper00037950; 1 more
- nanp-1 (Phosphoglycolate phosphatase): WBPaper00025141; WBPaper00030839 | enriched, WBPaper00025141; WBPaper00030839; WBPaper00037950; 1 more
- tag-68 (Mothers against decapentaplegic homolog): enriched, WBPaper00025141; WBPaper00030839; WBPaper00037950; 1 more
- lin-29 (C2H2-type domain-containing protein;Zinc finger transcription factor lin-29): partial, WBPaper00055982
- unc-80 (Protein unc-80): enriched, WBPaper00025141; WBPaper00030839; WBPaper00037950; 1 more
- C24H12.2 (pseudo): enriched, WBPaper00025141; WBPaper00030839; WBPaper00037950; 1 more
- C47E8.3 (G-protein coupled receptors family 1 profile domain-containing protein): enriched, WBPaper00025141; WBPaper00030839; WBPaper00037950; 1 more
- acr-12 (AcetylCholine Receptor): WBPaper00042180 | enriched, WBPaper00025141; WBPaper00030839; WBPaper00037950
- K09E4.4 (Alpha-N-acetylglucosaminidase): enriched, WBPaper00025141; WBPaper00030839; WBPaper00037950; 1 more
- twk-40 (Potassium channel domain-containing protein): enriched, WBPaper00025141; WBPaper00030839; WBPaper00037950; 1 more
- enu-3.1 (ENhancer of Uncoordination): WBPaper00038105
- unc-77 (Sodium leak channel NALCN): WBPaper00025141; WBPaper00030839 | enriched, WBPaper00025141; WBPaper00030839; WBPaper00037950; 1 more
- rig-6 (Contactin rig-6): WBPaper00033047 | enriched, WBPaper00025141; WBPaper00030839
- lin-14 (Protein lin-14): WBPaper00041184
- tig-2 (TGF-beta family profile domain-containing protein): WBPaper00025141; WBPaper00030839 | enriched, WBPaper00025141; WBPaper00030839; WBPaper00037950
- nssp-12 (Neuropeptide-Like Protein): enriched, WBPaper00025141; WBPaper00030839; WBPaper00037950; 1 more
- inx-3 (Innexin-3): WBPaper00034741
- nlg-1 (Carboxylesterase type B domain-containing protein;Neuroligin-1): WBPaper00035615; WBPaper00038444 | enriched, WBPaper00065841
- F08G5.3 (BMERB domain-containing protein;Mnd1 domain-containing protein): enriched, WBPaper00025141; WBPaper00030839; WBPaper00037950; 1 more
- lgc-46 (putative ligand-gated ion channel 46): WBPaper00030839; WBPaper00050949 | enriched, WBPaper00025141; WBPaper00030839
- Y119C1B.3 (Transmembrane protein 26): enriched, WBPaper00025141; WBPaper00030839; WBPaper00037950; 1 more
- rig-4 (Protein sidekick homolog): WBPaper00033047
- acc-4 (Acetylcholine-gated ion channel acc-4;Ligand-Gated ion Channel): WBPaper00030839 | enriched, WBPaper00025141; WBPaper00030839; WBPaper00037950; 1 more
- flp-4 (FMRF-Like Peptide): enriched, WBPaper00025141; WBPaper00030839; WBPaper00037950; 1 more
- nssp-78 (Accessory protein 7b;Zf-C5HC2 domain-containing protein): enriched, WBPaper00025141; WBPaper00030839; WBPaper00037950; 1 more
- mig-13 (Abnormal cell migration protein 13): enriched, WBPaper00025141; WBPaper00030839; WBPaper00037950; 1 more
- acr-2 (Acetylcholine receptor subunit beta-type acr-2): WBPaper00035548; WBPaper00037700; WBPaper00042164 | enriched, WBPaper00025141; WBPaper00030839; WBPaper00037950; 1 more
- F47D12.3 (BTB/POZ domain-containing protein): enriched, WBPaper00025141; WBPaper00030839; WBPaper00037950; 1 more
- inx-7 (Innexin;Innexin-7): WBPaper00034741
- unc-8 (Degenerin unc-8): WBPaper00002646 | enriched, WBPaper00025141; WBPaper00030839; WBPaper00037950; 1 more
- mrp-7 (Multidrug resistance protein mrp-7): WBPaper00044513
- F55C12.4 (uncharacterized protein): WBPaper00025141; WBPaper00030839 | enriched, WBPaper00025141; WBPaper00030839; WBPaper00037950; 1 more
- glb-22 (GLOBIN domain-containing protein;Globin domain-containing protein): enriched, WBPaper00025141; WBPaper00030839; WBPaper00037950; 1 more
- gpr-158 (G-protein coupled receptors family 3 profile domain-containing protein): WBPaper00030839 | enriched, WBPaper00025141; WBPaper00030839; WBPaper00037950
- lgc-35 (Gamma-aminobutyric acid receptor subunit beta): WBPaper00046442 | enriched, WBPaper00037950; WBPaper00065841
- lin-52 (Protein lin-52): WBPaper00031532 | enriched, WBPaper00025141; WBPaper00030839
- hot-6 (Protein quiver): enriched, WBPaper00025141; WBPaper00030839; WBPaper00037950; 1 more
- F18H3.1 (SPRY domain-containing protein 7): enriched, WBPaper00025141; WBPaper00030839; WBPaper00037950 | uncertain, WBPaper00044287
- gab-1 (Gamma-aminobutyric acid receptor subunit beta): WBPaper00050266 | enriched, WBPaper00030839; WBPaper00037950; WBPaper00065841
- Y57G11C.20 (MSP domain-containing protein): enriched, WBPaper00030839; WBPaper00065841
- unc-4 (Homeobox protein unc-4): WBPaper00002281; WBPaper00004594; WBPaper00006176; 1 more | enriched, WBPaper00025141; WBPaper00030839; WBPaper00037950; 1 more
- oig-1 (Immunoglobulin domain-containing protein oig-1): enriched, WBPaper00030839 | uncertain
- flp-12 (FMRF-Like Peptide): enriched, WBPaper00030839; WBPaper00065841
- dop-1 (Dopamine receptor 1): enriched, WBPaper00025141; WBPaper00030839; WBPaper00037950; 1 more
- unc-2 (Voltage-dependent calcium channel type A subunit alpha-1): WBPaper00053608 | enriched, WBPaper00025141; WBPaper00030839
- sphk-1 (Sphingosine kinase 1): WBPaper00041824
- tba-1 (Tubulin alpha chain): WBPaper00002176
- F08D12.12 (RING-type domain-containing protein): enriched, WBPaper00025141; WBPaper00030839; WBPaper00037950; 1 more
- lgc-31 (Neur_chan_memb domain-containing protein;Neurotransmitter-gated ion-channel transmembrane domain-containing protein): enriched, WBPaper00025141; WBPaper00030839; WBPaper00037950; 1 more
- unc-3 (Transcription factor unc-3): WBPaper00003083; WBPaper00032217 | enriched, WBPaper00025141; WBPaper00030839; WBPaper00037950; 1 more
- nlp-21 (Neuropeptide-Like Protein): WBPaper00030839 | enriched, WBPaper00025141; WBPaper00030839; WBPaper00037950; 1 more
- flp-32 (FMRF-Like Peptide): enriched, WBPaper00025141; WBPaper00030839; WBPaper00037950; 1 more
- twk-29 (Potassium channel domain-containing protein): enriched, WBPaper00025141; WBPaper00030839; WBPaper00037950; 1 more
- cal-8 (EF-hand domain-containing protein): enriched, WBPaper00025141; WBPaper00030839; WBPaper00037950; 1 more
- cho-1 (High-affinity choline transporter 1): WBPaper00003947 | enriched, WBPaper00037950; WBPaper00065841
- R05G6.10 (Ras-GEF domain-containing family member 1B;Ras-GEF domain-containing protein): uncertain, WBPaper00044287
- iglr-1 (Ig-like domain-containing protein): enriched, WBPaper00025141; WBPaper00030839; WBPaper00037950; 1 more
- hot-2 (Homolog of Odr-2 (Two)): enriched, WBPaper00025141; WBPaper00030839; WBPaper00037950; 1 more
- smf-3 (NRAMP-like transporter smf-3): WBPaper00041701
- nlp-9 (Neuropeptide-Like Protein): enriched, WBPaper00025141; WBPaper00030839; WBPaper00037950; 1 more
- unc-129 (BMP-like protein unc-129): WBPaper00032506 | enriched, WBPaper00030839; WBPaper00037950; WBPaper00065841
- syg-2 (Nephrin;Synaptogenesis protein syg-2): WBPaper00033047 | enriched, WBPaper00037950; WBPaper00065841
- Y7A5A.3 (Phage protein): enriched, WBPaper00025141; WBPaper00037950
- sto-6 (Band 7 domain-containing protein): enriched, WBPaper00025141; WBPaper00030839; WBPaper00037950; 1 more
- lron-14 (eLRR (extracellular Leucine-Rich Repeat) ONly): enriched, WBPaper00025141; WBPaper00030839; WBPaper00037950; 1 more
- twk-13 (Potassium channel domain-containing protein): enriched, WBPaper00025141; WBPaper00030839; WBPaper00037950; 1 more
- glb-30 (Globin domain-containing protein): enriched, WBPaper00025141; WBPaper00030839; WBPaper00037950; 1 more
- acr-14 (AcetylCholine Receptor): WBPaper00025141; WBPaper00030839; WBPaper00050949 | enriched, WBPaper00025141; WBPaper00030839; WBPaper00037950; 1 more
- spe-9 (Sperm transmembrane protein 9): enriched, WBPaper00025141; WBPaper00030839; WBPaper00037950; 1 more
- K01A11.1 (Spaetzle domain-containing protein): enriched, WBPaper00025141; WBPaper00030839; WBPaper00037950; 1 more
- jnk-1 (Stress-activated protein kinase jnk-1): enriched, WBPaper00025141; WBPaper00030839; WBPaper00037950; 1 more
- lin-4 (ncRNA): WBPaper00041184
- lgc-37 (Ligand-Gated ion Channel): WBPaper00050266 | enriched, WBPaper00030839; WBPaper00037950; WBPaper00065841
- ncam-1 (NCAM (neural cell adhesion molecule) homolog): WBPaper00033047 | enriched, WBPaper00065841
- rpy-1 (43 kDa receptor-associated protein of the synapse homolog): WBPaper00025141; WBPaper00030839 | enriched, WBPaper00025141; WBPaper00030839; WBPaper00037950
- F08F3.1 (uncharacterized protein): enriched, WBPaper00025141; WBPaper00030839; WBPaper00037950; 1 more
- nlp-15 (Neuropeptide-Like Protein): enriched, WBPaper00025141; WBPaper00030839; WBPaper00037950; 1 more
- cutl-19 (Cuticlin-like protein 19): enriched, WBPaper00025141; WBPaper00030839; WBPaper00037950; 1 more
- unc-32 (V-type proton ATPase 116 kDa subunit a 1): WBPaper00004601
- sec-24.2 (uncharacterized protein): WBPaper00050483
- hecw-1 (E3 ubiquitin-protein ligase hecw-1): enriched, WBPaper00025141; WBPaper00030839; WBPaper00037950; 1 more
- unc-9 (Innexin;Innexin unc-9): WBPaper00034741 | enriched, WBPaper00025141; WBPaper00030839; WBPaper00037950

Genes expressed here: enriched, WBPaper00025141; WBPaper00030839; WBPaper00065841 (12):
- unc-17 (Vesicular acetylcholine transporter unc-17)
- T13H5.1 (Receptor-type tyrosine-protein phosphatase kappa;Receptor-type tyrosine-protein phosphatase mu;protein-tyrosine-phosphatase)
- cha-1 (Choline O-acetyltransferase)
- rskd-1 (PX domain-containing protein)
- col-130 (Nematode cuticle collagen N-terminal domain-containing protein)
- gar-2 (G-protein coupled receptors family 1 profile domain-containing protein;Muscarinic acetylcholine receptor gar-2)
- twk-30 (Fibronectin type-III domain-containing protein)
- lron-5 (LRRCT domain-containing protein)
- Y22D7AR.3 (Ovule protein)
- unc-58 (Potassium channel domain-containing protein;Uncoordinated protein 58)
- Y32F6A.4 (Amino acid transporter transmembrane domain-containing protein)
- C01C4.3 (Protein kinase domain-containing protein;Putative serine/threonine-protein kinase C01C4.3)

Genes expressed here: enriched, WBPaper00025141; WBPaper00030839 (683):
kin-2, F46A8.3, eif-3.C, srxa-10, F10G7.5, tbc-19, bath-35, cdk-11.1, ced-1, Y48G1BM.6, Y73B3A.7, otub-1, C31B8.12, F58D5.2, nsph-4.1, gldi-5, Y82E9BR.17, K07F5.6, bath-19, C26B9.2, W04B5.8, lmd-2, Y37H2B.1, C16A11.4, AH10.2,
soap-1, gpd-3, emre-1, moa-2, K10B2.4, mai-1, ceh-84, W04B5.3, Y62E10A.23, ssna-1, K10C9.7, T10D4.6, nekl-2, pud-2.2, lsm-5, pafo-1, nkcc-1, syd-2, pgs-1, cla-1, dop-6, Y75B7B.1, Y46G5A.20, T04D1.2, F34D10.3,
K04C1.3, spc-1, mdh-2, C03E10.3, ptrg-1, melo-1, ndx-4, K12H6.5, unc-115, R07E4.3, pkc-1, sig-7, F55H2.7, Y105C5A.15, C15H9.9, cyp-33C5, nubp-1, C33F10.4, rpb-11, fkb-8, ncbp-1, rpm-1, srsx-6, W04C9.5, F59E12.6,
ttr-11, usp-33, K02D10.4, srsx-5, idpp-13, srx-70, C17F4.7, CD4.8, K09E9.3, htrl-1, gst-29, tpan-1, pcbd-1, F22D6.8, meic-1, C09E8.1, lsm-6, sel-11, srd-43, cyy-1, F44E2.9, coh-1, eat-18, F35H10.5, mrp-6,
cah-3, eif-3.L, dnj-8, srg-18, flp-5, ret-1, Y54E5A.8, F44E5.1, ilys-5, snt-1, aat-5, Y45F3A.1, str-253, F45E12.5, K02E2.6, mpz-1, Y111B2A.12, zhp-4, dpy-22, T04D3.8, ufm-1, mtr-4, sfxn-1.4, tbx-43, nra-1,
dct-16, ggtb-1, plc-1, cec-8, dhs-12, ajm-1, ugt-46, kin-4, pef-1, cima-1, gst-14, tba-7, F14D2.5, F37C4.5, D2030.11, elpc-2, hgo-1, ubr-5, oga-1, cyn-3, ZC449.1, glod-4, pigx-1, F27D4.6, ZK265.7,
T20B12.5, mdt-9, algn-14, srw-122, K09F5.6, uggt-1, F43G6.17, Y67D8C.9, B0336.7, sax-7, syp-5, Y56A3A.2, abhd-3.1, F23H11.7, mre-11, asps-1, Y7A5A.5, blos-1, cpr-9, unc-44, lin-17, nhr-95, swsn-4, str-57, ZK688.9,
D2005.3, bpl-1, F56A11.5, T28A8.3, ZK973.11, F59E12.16, srsx-25, R07A4.2, unc-11, B0001.4, plg-1, fbxa-153, klc-2, F41E6.5, glh-1, sut-6, jmjd-5, lir-3, pqn-39, C45B2.2, rnp-2, srh-41, R05F9.9, fezf-1, gpcp-1,
nhr-240, mtk-1, ucr-2.1, F30F8.1, dgn-3, C30E1.9, T10B11.6, R09A8.5, dhcr-7, R07E4.5, sup-46, wdr-20, snr-6, fbxa-100, M02E1.1, pinn-1, K01A2.10, sru-27, ZC477.3, R07E5.11, rme-8, C50E10.1, pmp-3, F21E9.6, memb-2,
R09H3.2, mca-3, madd-3, svop-1, emb-30, add-1, cyn-7, Y47D3A.20, R10E4.11, F25B4.4, dhhc-3, C33D3.3, F54G2.1, cdd-2, F42G10.1, Y48E1C.2, F17C11.13, T16G12.3, mutd-1, Y49E10.16, pitp-1, Y37D8A.8, Y22D7AL.7, ZK858.5, ddx-46,
C27F2.6, sago-2, sfxn-2, tbc-7, lbp-9, Y6E2A.5, Y62E10A.13, emr-1, Y47H10A.4, F08G12.1, noca-2, cus-2, F21D5.5, rnh-2, mtm-9, blos-9, gst-24, ets-6, fmo-5, chil-1, cpr-1, Y55F3BR.1, mus-81, F42H10.2, tbc-11,
spp-5, VB0393L.2, snr-1, nssp-44, ccnk-1, pqn-36, prmn-1, ftt-2, Y57A10A.29, nlp-81, ldh-1, ttx-1, Y37H2C.4, F33E2.10, nlp-57, M01G12.14, F45F2.9, ced-6, spas-1, immp-2, alh-11, jph-1, nhr-104, plp-1, fbxa-197,
hxk-1, ints-7, ppm-1.A, sru-46, famp-1, F53A3.7, asg-1, mvk-1, ZK512.4, Y22D7AR.6, Y110A7A.7, F07H5.4, Y39A1A.24, Y102A5C.6, C01A2.6, C34F6.9, rpb-4, T23G11.7, Y18H1A.4, blos-7, mdt-29, srw-40, dyrb-1, C49C3.8, Y71F9B.2,
C34F11.2, B0507.1, lfi-1, Y69H2.3, slx-1, ksr-1, B0336.13, hmg-12, srbc-31, fbxa-212, srd-8, romo-1, zyg-9, Y75B12B.1, Y75B8A.39, comt-3, T05B9.1, drh-1, pigo-1, ubxn-1, Y43F8B.10, spp-2, Y71F9B.1, mct-4, Y57A10A.7,
C17H12.2, Y38H6C.20, spp-3, ubr-4, pals-23, sec-15, egl-47, ast-1, lon-2, snu-13, F14H3.15, mdt-31, attf-5, clec-147, znfx-1, Y38E10A.24, F58A4.2, mag-1, sdc-2, ppfr-1, mxl-2, rde-12, lmp-2, pfk-1.1, nth-1,
gly-12, ZK402.5, vha-13, cyn-11, cmd-1, hrg-9, Y65B4A.7, rgs-6, egl-30, sru-28, supr-1, hda-11, sri-62, Y50D4B.1, F17C11.6, ilys-4, F09F7.5, T27E9.2, smg-8, C40A11.8, C31H5.5, rsd-2, spp-1, nuo-3, R11H6.2,
nhr-116, mif-1, dpy-30, fbxa-106, pdpr-1, Y38H6C.7, cbd-1, cpn-4, unc-26, pbs-1, F45G2.7, F58B6.11, Y41D4A.6, pals-31, epg-5, Y57A10A.3, W04A8.1, gld-1, ins-18, Y19D10A.10, Y39A3CL.3, C16H3.3, ubr-1, Y51H4A.1, C54G4.5,
Y111B2A.2, dpy-5, gpc-2, pud-1.2, pph-7, par-5, C36C5.15, C29G2.7, cuc-1, dnc-1, skih-2, D2030.7, ekl-1, nspg-9, zfp-3, T27F6.7, apa-2, spe-15, C42C1.12, ptl-1, F28B3.10, cdc-14, Y48G1BM.10, cul-1, tba-4

Structure: DA neuron
Neuron class of nine ventral cord motor neuron, innervates dorsal muscle.
Identifier: WBbt:0005278
Parent terms: is a motor neuron; is a cholinergic neuron
Child terms with annotated genes: DA9 (900); DA8 (699); DA7 (696); DA6 (695); DA5 (675); DA4 (676); DA3 (744); DA2 (674); DA1 (750)
